# oxidoreductase activity, acting on the aldehyde or oxo group of donors, NAD or NADP as acceptor

Organism: Canis lupus familiaris
Source: Gene Ontology annotations
Aspect: molecular function
Evidence codes: IEA electronic annotation

Catalysis of an oxidation-reduction (redox) reaction in which an aldehyde or ketone (oxo) group acts as a hydrogen or electron donor and reduces NAD or NADP.

Genes annotated directly: enables, IEA (44):
A0A8I3MEA4, A0A8I3MN01, A0A8I3N362, A0A8I3N486, A0A8I3N5H2, A0A8I3N6A4, A0A8I3NBV4, A0A8I3NQC7, A0A8I3NSX3, A0A8I3P2H8, A0A8I3P3Q2, A0A8I3P4M1, A0A8I3P6L0, A0A8I3P771, A0A8I3P8C1, A0A8I3P8S6, A0A8I3PS87, A0A8I3PZE8, A0A8I3QBL2, A0A8I3QPR4, A0A8I3RTT0, A0A8I3S0H7, A0A8I3S2H0, A0A8I3S9R2, ALDH3A1,
ALDH3B1, ALDH3B2, ALDH8A1, ALDH9A1, FAR1, GAPDH, GAPDHS, HTATIP2, LOC100683724, LOC100688969, LOC102151775, LOC102154094, LOC106558049, LOC106558132, LOC106560188, LOC119868887, LOC119877479, LOC477441, LOC481849

Further genes annotated to more specific terms (18):
ADH4, ALDH16A1, ALDH18A1, ALDH1A1, ALDH1A2, ALDH1A3, ALDH1B1, ALDH1L1, ALDH1L2, ALDH2, ALDH4A1, ALDH5A1, ALDH6A1, ALDH7A1, DHRS4, FAR2, RDH11, TAS1R2

Identifier: GO:0016620
Parent terms: is a oxidoreductase activity, acting on the aldehyde or oxo group of donors
Child terms with annotated genes: 3-chloroallyl aldehyde dehydrogenase activity (5); aldehyde dehydrogenase [NAD(P)+] activity (22); glutamate-5-semialdehyde dehydrogenase (NADP+) activity (1); methylmalonate-semialdehyde dehydrogenase (acylating, NAD+) activity (1); succinate-semialdehyde dehydrogenase [NAD(P)+] activity (1); delta1-pyrroline-5-carboxylate synthetase (NADP+) activity (1); glyceraldehyde-3-phosphate dehydrogenase (phosphorylating, [NAD(P)+] ) activity (35); alcohol-forming very long-chain fatty acyl-CoA reductase (NADP+) activity (2); alcohol-forming long-chain fatty acyl-CoA reductase (NADP+) activity (2)
